Gene list: Osteopoikilosis
Species: Homo sapiens
Database: Enrichr library Rare Diseases AutoRIF ARCHS4 Predictions
Set type: genes associated with a disease
Resource: https://amp.pharm.mssm.edu/geneshot/

Genes (200):
UHMK1 HDLBP IL6ST MYO9B GANAB NOTCH2 TGOLN2 GAK SH3BP5L PPTC7 NUP98 UPF1 ZNF592 UBE3C HUWE1 UBR4 TASOR2 AHCTF1 STAT6 C8B CNOT1 YAP1 ADIPOR2 TM9SF3 SNX18
PIP5K1A CHPF2 ARHGEF2 RAB35 OGFR NADK KDM5C SH3PXD2A PXN ARAP1 SLC38A2 ITIH4 KDM2A FNDC3B SLC39A7 TFE3 PCNX1 GCN1 RP5-966M1.6 LAMC1 NPLOC4 C8A TEP1 BCL9L MCM3AP
SUPT6H SUN2 DDX17 KIF13A TBC1D2B LRP10 MCL1 ARFGEF2 FURIN DIAPH1 ZDHHC5 CERS2 IQGAP1 SLC39A14 KHNYN MED13L TCF20 AFF4 TGFBR2 NBEAL2 ABCC1 C1RL XPO6 ACTR2 ATP13A3
ANKRD52 SP3 RRBP1 IPO7 NUP153 SBNO2 CMTR1 CPD ANXA11 UBP1 VASP ERBIN DNM2 ESYT2 ISY1-RAB43 NDST1 ATRN RIPK1 MGAT1 PHRF1 N4BP1 ACIN1 IGF2R ZSWIM8 CDC50A
ACSL4 MED13 PPP1R18 TNFRSF1A SMG1 STRN TMBIM1 B4GALT5 HIVEP2 ACSL1 UGGT1 OGFRL1 OSBP CTDSP2 FAM120A TRIM25 PACSIN2 ACTN1 AQP9 FLNA ZDHHC7 HNRNPUL1 TRRAP SMG5 ZFP91
ITGB1 RAD23B HTT ERGIC1 MAPKAPK2 IL13RA1 RALGAPB ADAR RXRA MYH9 SEPTIN9 BAZ2A SEC61A1 SNX33 HAL LASP1 WDR26 ATXN7L3 SEC16A AKT1 PATL1 TMEM131 MYOF FLII USP19
GPR107 MAT1A MBL2 CTDSP1 KLF13 TLN1 FOSL2 USP24 F9 PBX2 ELF4 TRIP12 DLST ATP11B NUFIP2 CHST15 BACH1 ZDHHC20 PTBP3 SLC6A6 C9 ITIH1 ARHGEF11 CAST DENND5A
SP1 TMEM127 AHNAK STK24 MOGS SLK WDR1 ATXN1L RNF169 PTPN11 MAML1 SRRM2 BLTP2 LAMP1 PICALM ORM1 EIF4G1 NOP9 H6PD NFAT5 EHBP1L1 TRAPPC10 RIC1 SMCR8 ANO6
